Organism: Bacillus subtilis 168
Source: iModulonDB, dataset nicolas
Method: independent component analysis of an RNA expression compendium
Expression variance explained: 1.04%

Member genes:
- S144 (new_490527_490638_c): independent transcript
- lnrM (BSU_08320): [SW|ABC transporter] (membrane protein) [Defense mechanisms]
- yhjO (BSU_10580): unknown [Amino acid transport and metabolism]
- yqcB (BSU_25960): unknown
- yqcA (BSU_25970): unknown
- yqbT (BSU_25980): unknown
- yqbS (BSU_25990): unknown
- yqbR (BSU_26000): unknown
- yqbQ (BSU_26010): unknown
- yqbP (BSU_26020): unknown
- yqzN (BSU_26089): unknown
- yqaL (BSU_26270): unknown [Replication, recombination and repair]
- yqaJ (BSU_26290): unknown [Replication, recombination and repair]
- yqaI (BSU_26300): unknown
- yqaH (BSU_26310): unknown
- yqaG (BSU_26320): unknown
- yqdA (BSU_26330): unknown

iModulon: SknR – Skin Element iModulon
Regulator: SknR
Function: Prophage element that disrupts the SigK gene but also plays roles in preventing early germination and regulating proliferation. Unknown and toxin resistance genes.
Category: Mobile Genes
Overlap with the known regulon: precision 35%, recall 50%
